# CARM1

Organism: Homo sapiens
Source: miEAA, TransmiR Transcription factors precursor

microRNAs (3):
hsa-mir-10396a, hsa-mir-3648-2, hsa-mir-5093
